Disease: Peripheral demyelination
Species: Homo sapiens
Database: DisGeNET, all sources
UMLS: C0878575
Class: Pathologic Function

Score 0.1 to 0.3 (27):
- ABCA1 (ATP binding cassette subfamily A member 1)
- ARSA (arylsulfatase A)
- GALC (galactosylceramidase)
- MAT1A (methionine adenosyltransferase 1A)
- MOCS1 (molybdenum cofactor synthesis 1)
- MOCS2 (molybdenum cofactor synthesis 2)
- MPV17 (mitochondrial inner membrane protein MPV17)
- MPZ (myelin protein zero)
- MTTP (microsomal triglyceride transfer protein)
- NEFL (neurofilament light chain)
- PSAP (prosaposin)
- SOX10 (SRY-box transcription factor 10)
- SURF1 (SURF1 cytochrome c oxidase assembly factor)
- TYROBP (transmembrane immune signaling adaptor TYROBP)
- UBTF (upstream binding transcription factor)
- CTDP1 (CTD phosphatase 1)
- ARHGEF10 (Rho guanine nucleotide exchange factor 10)
- LRPPRC (leucine rich pentatricopeptide repeat containing)
- COQ7 (coenzyme Q7, hydroxylase)
- KIF1C (kinesin family member 1C)
- NDUFAF4 (NADH:ubiquinone oxidoreductase complex assembly factor 4)
- TPRKB (TP53RK binding protein)
- GDAP1 (ganglioside induced differentiation associated protein 1)
- PRX (periaxin)
- FA2H (fatty acid 2-hydroxylase)
- FGD4 (FYVE, RhoGEF and PH domain containing 4)
- SUMF1 (sulfatase modifying factor 1)
